Organism: Homo sapiens
Source: GenCC gene-disease validity submissions

Genes (1):
- SGCD (sarcoglycan delta): moderate (autosomal recessive, Ambry Genetics); strong (autosomal recessive, Labcorp Genetics (formerly Invitae)) PMID:8841194 PMID:9832045; definitive (autosomal recessive, Myriad Women's Health); supportive (autosomal recessive, Orphanet) PMID:20301582

Disease: autosomal recessive limb-girdle muscular dystrophy type 2F
Identifier: MONDO:0011028
